# protein kinase regulator activity (GO:0019887)

Organism: Danio rerio
Source: FishEnrichr library GO Molecular Function 2018
Set type: genes annotated to a Gene Ontology molecular function

Genes (48):
apc, atg13, cab39, ccna1, ccna2, ccnb1, ccnb2, ccnb3, ccnc, ccnd1, ccnd2a, ccnd2b, ccnd3, ccne1, ccne2, ccnf, ccng1, ccng2, ccnh, ccni, ccni2, ccnj, ccnjl, ccnk, ccnl1a,
ccnl1b, ccno, ccnt1, ccnt2a, ccnt2b, ccny, ccnyl1, elp3, elp4, epoa, epob, kidins220a, kidins220b, prkrip1, rplp1, sh3bp5a, sh3bp5b, sh3bp5la, sh3bp5lb, si:ch211-132b12, si:ch211-152f23, smcr8b, wnt11
